MKN7
Homo sapiens, Harmonizome dataset CCLE Cell Line Gene Expression Profiles

A immortal human stomach-derived cell line cell that has the characteristics: c-erbB-2 expressing gastric adenocarcinoma. Differentiated type. (Cell Line Ontology, CLO_0050805)

Set type: cell line
Association: gene-cell line associations by differential expression of gene across cell lines
Measurement: gene expression by microarray

High expression (258):
HSD3B1, CEACAM19, PIAS1, ADAMTS12, ALPP, RALA, DTNB, TEX36, KDM1A, SPTBN1, SLC7A10, NLRP10, TSPYL6, ANKRD13C, PEPD, CACNB1, CAPNS1, CCDC62, DNMT3L, CDA, TIMM29, DAPK1, ZG16, SPTAN1, CDK5RAP1,
NUP98, C4BPB, HCG4, PRRG1, DDX60L, GPI, ZNF146, APMAP, CLDN6, FOLR1, IRF9, ZSCAN12P1, CPNE1, PSMD13, DHCR7, UCA1, TOP2A, BCAR4, ANKFN1, C6orf15, ARHGAP42, CHKA, PRCP, LAPTM4A, GREB1L,
TGFBR1, TMEM203, USF2, PRDX6, FBXL20, SNW1, KCNJ15, CDK12, KLHDC2, SMYD5, MYH15, PIGT, ALG8, EIF6, ADAMTSL4, ICOSLG, PPP2R3A, COL4A4, OLR1, DEPDC1, PCNX1, OSR2, KCNS1, ASAP2, HMGCR,
CRYGC, LINC00687, ANKS6, UPK2, JPH2, CALB2, TMEM230, L1CAM, AP2A2, MED1, LOC728819, NFE2L3, URI1, PCYOX1, NDUFV1, LRRC61, TWSG1, INTS4, ANLN, CALB1, C19orf12, SLC1A3, CACNG6, ZNF114, ANO2,
PNPLA5, ANXA2P1, ALG10, AP5S1, TINAGL1, ZBTB26, KIF22, CCSER1, YWHAB, POP4, SNX6, CSE1L, KCNK13, CYBRD1, CCDC127, SLC17A5, PDIA6, AAMDC, EPB41L2, CYP11A1, GRAMD2B, ZNFX1, TMEM123, KHDC1L, STK3,
KRT34, NEDD9, PANX1, SCN5A, MYD88, ANXA2P2, TRPC4AP, DDX27, ODAPH, ZBED2, GSS, PRMT5, TXN, ITCH, PGAP3, CHID1, G3BP1, PALS1, SLC22A2, SIRT3, H2BC5, GPATCH1, ARHGEF26-AS1, SACK1B, SOCS5,
EIF2S1, ZNF165, OSER1, OXSR1, HELZ2, SHISA5, S100A5, ERO1A, TUBB4B, LAMC1, DNAJB6, DMKN, NFS1, ARHGEF26, ZNF846, STARD3, CORO1B, CDYL2, CLPB, LY6G6C, MAOA, ARF6, DPYD, EXT2, COL4A3,
CCDC85C, RDX, CLTB, PKP2, NPPB, LOC339874, CCT7, IGFBP4, ADAM20, TPD52L2, DAP, ERBB2, FUT8, C2orf42, CEBPG, STAT1, LOC100506272, HERC6, TRIP13, SMIM2-AS1, POLR2I, FPR1, TMOD3, CCDC51, COL4A6,
PIGU, ATRN, PLEKHA7, NME6, COL12A1, CR2, UBE2C, RASAL2, CYSRT1, EPS8L2, PDCL2, EFTUD2, CCNE1, TNNT2, GRHL2, NEMF, LAMC2, KRT33B, UACA, MAX, RIPOR1, SLC7A7, MIEN1, IFI6, SAMHD1,
OSMR, SULF2, RAET1E, IFT52, PTTG1IP, MSMO1, PGAP2, PPME1, SERPINB7, CCRL2, NF2, CDK2, MYH11, APCS, DYSF, LSM14A, LOC100506929, SRPX2, IFIT1, RIGI, PDCD2L, SLC15A2, ERCC6, HMGB3P1, ADGRE1,
CYTH3, DDX60, SAMD9, ROCK2, MOB3B, C16orf95, CDC50A, PSMD14

Low expression (192):
VCF1, STK16, MBD6, NAA60, ZNF263, CREBL2, FKBP11, ZSCAN32, EIF1, RFX7, MZF1, RAB24, SLC71A1, UBE2M, PROX1-AS1, ORMDL1, SCAF11, CREBBP, YBEY, BBIP1, ZNF346, MGC27345, SECISBP2, DEFA4, ZNF775,
METTL25, TSFM, TAF7, LRWD1, MTMR9, NDUFS4, ZNF407, MAPK6, ARID2, WDR33, CDC42SE1, ARL3, HPD, PRMT6, SMYD3, MCPH1, NQO1, TRIQK, ZFYVE19, BAZ1B, ATP5ME, TAF6, AKAP14, NEU1, SLC12A1,
KDM5A, FAM187B, CLASP1, CENPU, EFCAB12, ZNF446, SIX6, MDM2, DRAM2, GGA1, MUS81, TNRC6B, POLR2A, STX8, POLR3A, TTC17, COL18A1-AS1, SLC9A3-OT1, TNKS, ANKRD39, TIPE1, ATP5MC2, ABCA13, IHH, BCL2L15,
ZDHHC1, RPF1, STMP1, ZBTB39, RBMX, SAXO6, MTRES1, EEF2, PIGG, NOP10, FRY-AS1, DACH1, PCGF3, MLX, GRIK1-AS1, COX18, UIMC1, SNX19, GEMIN8, KANSL3, SLC2A13, PUDP, EP300, HP, ADAM1A,
SLC20A1, MKNK2, TXNL4A, ATP2B3, NCKAP5, LRRC45, SRRM2, B3GAT3, ATP1A4, KRCC1, ZNF507, AKT2, TATDN3, MON2, DSPP, SLTM, LINC00487, ZFAND2B, SNHG5, REV3L, FAM218A, BUD31, RPA1, VNN2, L3MBTL3,
CXCL13, ZBTB45, ETFRF1, FLJ35816, LINC01590, ZNF713, NABP2, MIX23, NOL12, TMEM132B, MS4A3, DUSP16, CSAD, ZNF862, PPP3CB, LEFTY1, LAX1, CIAO1, PRR14, HOXD13, KLHL34, ZNF721, LAMTOR5, MDH2, C2orf76,
SPOPL, CTU2, KIAA0825, AP4B1, ARL5A, CTBP1, UGT2A3, ATP11C, HMGN5, ANKRD13D, MUM1, TNPO3, MBLAC1, RAB3GAP1, TTLL1, MCRS1, GPR63, ATP6V1F, TPO, MAGOHB, SAP130, LOC100506730, LOC100505920, AP4M1, LRRC19,
MZT2B, FBXL15, IFT38, RAD52, RBBP4, CLRN3, ZNF394, TERF2IP, DPH5, KGD4, POP7, PRG4, PILRB, NDUFA5, RWDD1, KMT2E, SMIM20
